microRNA set: EXOSC8
Species: Homo sapiens
Database: miEAA, miRTarBase mature

microRNAs (1):
hsa-miR-24-3p
